Organism: Mus musculus
Source: Alliance of Genome Resources disease annotations
Evidence codes: IEA electronic annotation

Associated genes (1):
- Cntnap2 (contactin associated protein-like 2): implicated via orthology, IEA based on CNTNAP2 (Hsa)

Disease: mutism
A speech disorder that involves a complete inability to speak.
Identifier: DOID:4189
Synonyms: Conversion Mutism; conversion mutisms; Elective Mutism; Elective Mutisms; Kussmaul's Aphasia; Kussmaul Aphasia
Parent terms: is a Neurodevelopmental Disorders; is a speech disorder
